Gene list: Trichoepithelioma multiple familial 2
Species: Homo sapiens
Database: Enrichr library Rare Diseases GeneRIF ARCHS4 Predictions
Set type: genes associated with a disease
Resource: https://www.ncbi.nlm.nih.gov/gene/about-generif

Genes (200):
PRKCB, IQGAP2, GCM1, GPCPD1, TPT1, RP11-329N22.2, BTN3A2, RAPGEF6, ATP6V0A2, LRRFIP1, GANC, NOVA2, ATM, RP11-154D6.2, SSH2, IBA57, MAP3K1, LYST, NCKAP1L, NR2C2, MGA, PRKCH, FCHSD2, CDK6, EPM2AIP1,
PDE7A, CICP27, ITK, TAPT1, SLC12A6, BLTP1, ARID1B, DDX6, BIRC6, PCNX1, KAT6A, TRANK1, NABP1, RP11-358L22.2, IPCEF1, ZBTB37, MSI2, SEPTIN6, SATB1, MYCBP2, CELF2, TOP2B, MXD1, SLC60A2P1, ATXN7,
SUZ12, ETS1, BACH2, DOCK8, VDAC1P8, RP11-24B13.2, FZD5, DOCK2, IRAK3, BCL2, DDX17, GVINP1, RP11-38O23.4, C11orf21, ZNF493, MARF1, CPEB1, SESN3, RPS3AP46, XRN1, PIK3CG, RBM26, CERKL, ATP11B, SALL4,
ATP8A1, PARP8, RFX7, CTB-133G6.1, TET2, HECA, RBL2, FRY, HHEX, VPS13B, TTL, TAGAP, INPP4A, SP100, USP24, VPS13C, CHD2, FEM1A, NCOA1, NFATC2, RP11-354K4.1, RP3-428A13.1, CRLF3, RCSD1, DOCK10,
PPP1R16B, CFLAR, RP11-484L7.1, LNPEP, KLLN, CFAP251, CTD-2062F14.2, HNRNPA3P15, ANKRD44, DYRK1A, MAS1, AKAP13, ATF6, MSI1, ARK2C, MBNL1, PTPRC, HDAC4, NTNG1, SLITRK2, DNAJB5P1, MSL2, USP15, FYB1, LCP2,
FLI1, STAT5B, CNTRL, HERC1, SFI1, ARHGEF10, ZNF578, CNOT6L, LY75, RNF213, CDKN1B, COG8, RP11-437B10.1, PTK2B, NKTR, RUNX1, DOCK11, REL, SPN, AKNA, CCDC88C, ZMYM2, RP5-928E24.4, ARHGEF6, SORL1,
FLCN, RASSF5, TMC8, LEF1, RAB12, TCF7, SMG1, AC013264.1, NLRP1, FNBP1, SMCHD1, PHC3, ITGA4, USP20, NIN, AMZ2P2, NUBPL, WAC, RESF1, SYNE3, SCRG1, SRGAP1, STK4, FGFR1OP2, EPC1,
OGT, EMB, MED13L, SLITRK5, FKBP9P1, RBM33, RIPOR2, GOLGA8N, FPGT-TNNI3K, OSBPL6, SULT1A1, FAM117A, WDFY2, CARD8, KLF13, CSF2RA, OSBPL8, AC008686.1, CEP350, WIPF1, EPB41, PCM1, SLC7A4, IKZF1, AC004386.4
